lamin filament
Homo sapiens, Gene Ontology annotations

Any of a group of intermediate-filament proteins that form the fibrous matrix on the inner surface of the nuclear envelope. They are classified as lamins A, B and C.

Identifier: GO:0005638
Synonyms: type V intermediate filament
Parent terms: is a intermediate filament; part of nuclear lamina
Aspect: cellular component
Evidence codes: IBA biological aspect of ancestor; IDA direct assay; IEA electronic annotation; TAS traceable author statement

Genes annotated directly (5):
- EIF6 (eukaryotic translation initiation factor 6): located in, IEA
- LMNA (lamin A/C): located in, TAS PMID:10080180; IEA
- LMNB1 (lamin B1): located in, IEA
- LMNTD2 (lamin tail domain containing 2): is active in, IBA
- NARF (nuclear prelamin A recognition factor): is active in, IBA | located in, IDA PMID:10514485
